Factor: msl-1 (male-specific lethal 1) (part 2 of 3)
Species: Drosophila melanogaster
Database: GTRD 18.06
Method: at least one ChIP-seq meta-cluster of the factor in the promoter, -1000 to +100 bp from the transcription start site

Bound genes, continued:
CG5776, CG5787, CG5793, CG5800, CG5805, CG5808, CG5815, CG5823, CG5828, CG5846, CG5850, CG5853, CG5854, CG5861, CG5877, CG5880, CG5885, CG5886, CG5902, CG5913, CG5916, CG5934, CG5946, CG5953, CG5961,
CG5973, CG5986, CG5989, CG6000, CG6005, CG6006, CG6015, CG6023, CG6040, CG6051, CG6066, CG6073, CG6083, CG6094, CG6106, CG6144, CG6153, CG6171, CG6178, CG6180, CG6195, CG6204, CG6230, CG6236, CG6254,
CG6276, CG6282, CG6287, CG6294, CG6299, CG6310, CG6324, CG6325, CG6329, CG6333, CG6340, CG6345, CG6409, CG6418, CG6420, CG6421, CG6425, CG6428, CG6429, CG6443, CG6465, CG6470, CG6479, CG6511, CG6550,
CG6565, CG6567, CG6574, CG6583, CG6602, CG6607, CG6610, CG6621, CG6650, CG6654, CG6659, CG6664, CG6674, CG6678, CG6683, CG6685, CG6686, CG6689, CG6693, CG6695, CG6700, CG6701, CG6707, CG6724, CG6726,
CG6729, CG6761, CG6766, CG6785, CG6788, CG6791, CG6805, CG6813, CG6833, CG6843, CG6845, CG6878, CG6885, CG6891, CG6908, CG6923, CG6928, CG6933, CG6937, CG6951, CG6961, CG6962, CG6966, CG6983, CG6984,
CG6985, CG7006, CG7011, CG7024, CG7029, CG7044, CG7049, CG7065, CG7071, CG7083, CG7099, CG7101, CG7110, CG7115, CG7120, CG7130, CG7133, CG7137, CG7139, CG7148, CG7156, CG7166, CG7168, CG7182, CG7194,
CG7208, CG7218, CG7220, CG7222, CG7227, CG7239, CG7246, CG7272, CG7275, CG7289, CG7322, CG7326, CG7332, CG7341, CG7367, CG7369, CG7376, CG7379, CG7382, CG7386, CG7394, CG7408, CG7420, CG7430, CG7453,
CG7457, CG7460, CG7483, CG7484, CG7488, CG7492, CG7506, CG7509, CG7512, CG7518, CG7523, CG7536, CG7542, CG7544, CG7546, CG7550, CG7556, CG7564, CG7565, CG7568, CG7582, CG7600, CG7601, CG7611, CG7639,
CG7646, CG7650, CG7655, CG7656, CG7668, CG7675, CG7685, CG7692, CG7707, CG7724, CG7728, CG7730, CG7737, CG7739, CG7741, CG7744, CG7745, CG7747, CG7755, CG7772, CG7785, CG7789, CG7791, CG7800, CG7824,
CG7840, CG7841, CG7849, CG7872, CG7878, CG7879, CG7881, CG7889, CG7903, CG7906, CG7914, CG7920, CG7943, CG7945, CG7950, CG7963, CG7966, CG7970, CG7974, CG7985, CG7987, CG7991, CG7997, CG8001, CG8003,
CG8004, CG8010, CG8026, CG8031, CG8032, CG8034, CG8036, CG8042, CG8043, CG8046, CG8060, CG8064, CG8067, CG8079, CG8087, CG8089, CG8093, CG8097, CG8112, CG8128, CG8132, CG8135, CG8142, CG8149, CG8152,
CG8155, CG8159, CG8173, CG8176, CG8187, CG8188, CG8191, CG8195, CG8197, CG8202, CG8204, CG8206, CG8209, CG8230, CG8237, CG8243, CG8249, CG8272, CG8281, CG8289, CG8298, CG8300, CG8306, CG8312, CG8314,
CG8319, CG8321, CG8323, CG8326, CG8366, CG8379, CG8388, CG8389, CG8399, CG8405, CG8414, CG8420, CG8435, CG8441, CG8460, CG8461, CG8468, CG8475, CG8478, CG8490, CG8500, CG8516, CG8520, CG8526, CG8531,
CG8545, CG8569, CG8578, CG8611, CG8613, CG8617, CG8635, CG8642, CG8668, CG8671, CG8673, CG8675, CG8677, CG8679, CG8726, CG8728, CG8745, CG8765, CG8768, CG8778, CG8788, CG8814, CG8818, CG8833, CG8837,
CG8839, CG8841, CG8858, CG8860, CG8861, CG8870, CG8892, CG8908, CG8915, CG8924, CG8927, CG8929, CG8939, CG8944, CG8950, CG8993, CG9003, CG9008, CG9018, CG9030, CG9044, CG9062, CG9067, CG9068, CG9084,
CG9098, CG9107, CG9114, CG9135, CG9147, CG9150, CG9154, CG9166, CG9171, CG9175, CG9205, CG9213, CG9215, CG9231, CG9240, CG9281, CG9286, CG9288, CG9300, CG9302, CG9304, CG9328, CG9330, CG9331, CG9344,
CG9346, CG9356, CG9360, CG9380, CG9386, CG9393, CG9399, CG9406, CG9410, CG9426, CG9427, CG9467, CG9485, CG9515, CG9536, CG9577, CG9578, CG9581, CG9588, CG9590, CG9609, CG9626, CG9630, CG9636, CG9643,
CG9646, CG9662, CG9663, CG9667, CG9674, CG9691, CG9705, CG9706, CG9727, CG9737, CG9752, CG9775, CG9776, CG9784, CG9795, CG9801, CG9825, CG9839, CG9849, CG9853, CG9855, CG9875, CG9896, CG9902, CG9915,
CG9917, CG9920, CG9921, CG9922, CG9945, CG9948, CG9951, CG9967, CG9986, CG9988, CG9992, Charon, chb, Chc, Chchd2, Chchd3, Chd1, Chd64, CheA56a, CheB38c, CheB42c, CheB93a, CheB93b, CHES-1-like, Chi,
chic, chico, chif, chinmo, chk, CHKov1, ChLD3, chm, Chmp1, CHMP2B, chn, CHOp24, Chpf, Chrac-14, Chrac-16, chrb, Chro, Chsy, ChT, Cht11, Cht2, Cht8, ci, CIA30, Ciao1,
CIAPIN1, cib, cic, cid, cin, cindr, Cip4, Cipc, Cirl, Cisd2, Ciz1, ck, Cka, CkIalpha, CkIIalpha-i1, CkIIalpha-i3, CkIIbeta, ckn, Cks30A, Cks85A, cl, Clamp, Claspin, Clbn, Clc,
ClC-b, ClC-c, Clic, CLIP-190, Cln3, Cln7, Clp, ClpP, ClpX, CLS, clu, cmb, cmet, Cmpk, Cmtr1, cn, cN-IIIB, Cnb, CNBP, cnc, cni, cnn, cno, Cnot4, Cnx99A,
Coa7, Coa8, Cog1, Cog2, Cog4, coil, cold, colt, comm2, comt, Cont, conu, conv, Coq2, Coq4, Coq5, Coq6, Coq7, Coq8, Coq9, cora, CoRest, Corin, corolla, cort,
Cortactin, corto, cos, Cox11, Cox17, COX4, COX5A, COX5B, COX6B, COX7A, COX7AL, COX7AL2, COX7C, COX7CL, COX8, Cp110, Cp190, Cp7Fc, cpa, cpb, Cpes, cpo, Cpr, Cpr49Ab, Cpr51A,
Cpr60D, Cpr62Ba, Cpsf100, Cpsf160, Cpsf6, CPT2, CR14117, CR15345, CR18166, CR18217, CR18275, CR30374, CR31032, CR33221, CR33222, CR33294, CR33318, CR33319, CR43142, CR43158, CR43240, CR43361, CR43670, CR43671, CR43727,
CR44003, CR44383, CR45033, CR45315, CR45716, Crag, CRAT, crb, crc, CrebA, CrebB, Creld, CRIF, crim, Crk, crm, crn, croc, crok, crol, CROT, crp, crq, Crtc, cry,
Cse1, Csk, CSN1b, CSN3, CSN4, CSN5, CSN6, CSN7, CSN8, Csp, CstF50, CstF64, csul, csw, ct, CTCF, Ctf4, Cth, CtIP, Ctl1, Ctl2, ctp, Ctr1A, Ctr9, ctrip,
CtsB, CtsF, CtsK1, CtsL1, CtsL4, Ctu2, cu, Cubn2, cue, cuff, Cul1, Cul2, Cul3, Cul4, Cul5, Cul6, cutlet, cv, cv-2, cyc, CycA, CycB, CycB3, CycC, CycD,
CycE, CycG, CycH, CycK, CycT, CycY, Cyfip, CYLD, Cyp1, Cyp12b2, cyp33, Cyp40, Cyp4ae1, Cyp4e2, Cyp6a16, Cyp6a2, Cyp6a22, Cyp6u1, Cyp6v1, Cyp6w1, Cyp9c1, Cyp9f2, Cyp9f3, Cypl, cyr,
CysRS, cyst, Cyt-b5, Cyt-c-p, Cyt-c1, D1, D12, D19A, D19B, D2hgdh, d4, da, DAAM, Daao1, Dab, dac, dachs, Dad, Dad1, daed, dah, dally, Dap160, dare, Daxx,
Dbct, dbo, Dbp21E2, Dbp45A, Dbp73D, Dbp80, dbr, dco, Dcp-1, DCP1, DCP2, Dcps, Dcr-1, Dcr-2, DCTN1-p150, DCTN2-p50, DCTN3-p24, DCTN4-p62, DCTN5-p25, DCTN6-p27, Dd, Ddrgk1, Ddx1, Ddx56, Deaf1,
Debcl, Decay, DEF8, Dek, del, deltaCOP, Der-1, Der-2, Dera, Desat1, Det, Df31, Dg, Dgat2, Dgkepsilon, dgo, Dgp-1, dgrn, dgt1, dgt3, dgt4, dgt5, dgt6, Dh44, Dhc36C,
Dhc64C, dhd, Dhdds, Dhfr, DhpD, Dhpr, Dhps, Dhx15, dia, Diap1, Diap2, Dic1, didum, Diedel, Dif, dikar, Dim1, Dip-B, Dip-C, DIP-epsilon, DIP2, Dis3, Dis3l2, disco, disco-r,
disp, dj-1beta, Dlc90F, dlg1, Dlg5, Dlic, Dlip1, Dlip2, Dlip3, Dlish, Dll, dlp, dlt, dmpd, dmrt93B, dmt, Dmtn, DnaJ-1, DnaJ-60, DnaJ-H, DNAlig1, dnc, dnk, dnt, Doa,
dob, dock, dod, Dok, Dolk, dom, dome, dop, DopEcR, dor, Dora, dos, Dp, Dp1, dpa, DPCoAC, Dph1, Dph2, Dph4, Dph5, Dpit47, Dpm1, Dpm2, Dpm3, dpp,
DppIII, dpr1, dpr14, dpr16, dpr17, dpr19, dpr2, Dpy-30L1, Dr, Drak, Drat, dre4, Dredd, Dref, Drep2, Drep4, Drgx, Drice, drk, drm, Droj2, Dronc, drongo, drosha, Drp1,
drpr, Drsl1, Drsl4, Drsl6, Dscam1, dsd, dsh, Dsor1, Dsp1, dsx, dtn, Dtwd2, Duba, DUBAI, dup, Dus1, Dus2, Dus3, Dus4, dUTPase, dve, dwg, dx, Dyb, Dyrk3,
Dys, E(bx), E(Pc), e(r), E(var)3-9, e(y)2, e(y)3, E23, E2f1, E2f2, E5, ea, Eaf, Eaf6, eag, ear, eas, east, Eato, Eb1, ebd1, ebi, ebo, ec, ecd,
Echs1, eco, EcR, ECSIT, ed, Edc3, Edem1, Edg84A, edl, EDTP, eEF1alpha1, eEF1beta, eEF1delta, eEF1gamma, eEF2, eEF5, Efa6, eff, Efr, Egfr, egg, egh, egl, Eglp1, Egm,
egr, Eh, Ehbp1, eIF1, eIF1A, eIF2A, eIF2alpha, eIF2Balpha, eIF2Bdelta, eIF2Bepsilon, eIF2Bgamma, eIF3a, eIF3b, eIF3c, eIF3d1, eIF3e, eIF3f1, eIF3h, eIF3j, eIF3k, eIF3l, eIF3m, eIF4A, eIF4B, eIF4E1,
eIF4E6, eIF4EHP, eIF4G1, eIF4G2, eIF4H1, eIF5, eIF5B, eIF6, Eip63E, Eip74EF, Eip75B, elB, elg1, elgi, elm, EloA, EloB, EloC, Elp1, Elp2, Elp3, Elp4, Elp5, Elp6, Elys,
ema, emb, emc, EMC1, EMC10, EMC2B, EMC3, EMC4, EMC5, EMC6, EMC7, EMC8-9, emp, EMRE, en, ena, enc, EndoA, EndoB, EndoGI, endos, Eno, enok, Enoph, ens,
Ent1, Ent2, Eo, Epg5, Eph, Ephrin, Epp, epsilonCOP, Ercc1, eRF1, eRF3, ergic53, Ero1L, ERp44, ERp60, ERR, Es2, esc, escl, esn, Esyt2, Etfb, Etl1, Ets96B, Ets97D,
Ets98B, Evi5, ewg, exd, Exd2, Exn, Exo84, exu, ey, eyg, f, f-cup, fab1, Fadd, faf, Faf2, Fak, fal, FAM21, Fam92, Fancd2, FANCI, Fancl, Fancm, Fas1,
Fas2, Fas3, Fatp1, Fatp3, fax, FBgn0001974, FBgn0003888, FBgn0004364, FBgn0010812, FBgn0014002, FBgn0015393, FBgn0016080, FBgn0021818, FBgn0022772, FBgn0026370, FBgn0027885, FBgn0028336, FBgn0028974, FBgn0029899, FBgn0030170, FBgn0030294, FBgn0031821, FBgn0031842, FBgn0032361, FBgn0033075,
FBgn0033356, FBgn0033465, FBgn0034496, FBgn0035707, FBgn0035987, FBgn0036125, FBgn0036660, FBgn0036998, FBgn0036999, FBgn0037010, FBgn0037417, FBgn0037636, FBgn0038035, FBgn0038421, FBgn0039177, FBgn0039450, FBgn0040237, FBgn0044510, FBgn0050497, FBgn0051713, FBgn0052226, FBgn0053199, FBgn0058178, FBgn0082953, FBgn0083984,
FBgn0086047, FBgn0086080, FBgn0259234, FBgn0259700, FBgn0259704, FBgn0259705, FBgn0259822, FBgn0260441, FBgn0261014, FBgn0261353, FBgn0261381, FBgn0262511, FBgn0263039, FBgn0263740, FBgn0263755, FBgn0264740, FBgn0264741, FBgn0264751, FBgn0264816, FBgn0265180, FBgn0265191, FBgn0265193, FBgn0265434, FBgn0265988, FBgn0266421,
FBgn0266526, FBgn0267727, FBgn0267912, FBgn0284250, FBgn0285962, fbl, Fbl6, Fbw5, Fbxl4, FBXO11, Fbxo42, fdl, Fdx1, Fdx2, FeCH, Fem-1, Fen1, feo, Fer3, fest, Fgop2, Fhos, Fib, Fibp, fidipidine,
FIG4, Fign, Fim, fipi, Fis1, Fit1, Fit2, Fitm, Fkbp12, Fkbp39, Fkbp59, fkh, fl(2)d, Flacc, Flad1, FLASH, flfl, fliI, fln, Flo2, flr, flw, Fmr1, fmt, fng,
Fnta, foi, for, form3, FoxK, foxo, Fpgs1, Fpps, fra, frc, FRG1, frj, Frl, frtz, fru, fry, fs(1)h, fs(1)K10, fs(1)M3, fs(1)N, fs(1)Yb, Fs(2)Ket, fs(2)ltoPP43, fsd, Fsn,
ftz-f1, fu, Fuca, FucT6, FucTB, Fur1, fus, fusl, futsch, fwd, fwe, fws, fy, fz, fz2, fz3, fz4, fzr, fzy, g, G9a, GAA1, Gabat, GABPI, Gale,
galectin, Galk, galla-1, galla-2, Galphai, Galphao, Galphaq, Galphas, GalT1, gammaCOP, gammaSnap1, gammaTub23C, gammaTub37C, GAPcenA, Gapdh1, GAPsec, Gapvd1, Gar1, garz, Gas41, Gasz, GATAd, GatB, GatC, gb,
gbb, Gbeta13F, Gbeta5, Gbeta76C, Gbs-70E, GC1, GCC185, gce, GckIII, gcl, Gclc, Gclm, Gcn2, Gcna, GCS1, GCS2alpha, GCS2beta, Gdap2, Gdh, Gdi, gdl, gdl-ORF39, Ge-1, gek, Gem2,
Gem3, geminin, Gen, Gfat2, gfzf, Gga, Ggamma1, Ggamma30A, Ggt-1, ghi, gig, GIIIspla2, Gint3, Gip, Girdin, Git, Gk1, Gk2, gkt, GLaz, GlcAT-I, GlcAT-P, GlcAT-S, GlcT, glec,
Glg1, Gli, GlnRS, glo, Glo1, Glos, GLS, glu, GluProRS, Glut4EF, Glyat, Glyp, GlyRS, Glys, GM130, Gmap, Gmd, Gmer, Gmppa, Gmppb, GNBP3, Gnf1, Gnpat, Gnptab, gny,
goe, gol, Golgin104, Golgin245, Golgin97, Gorab, Got1, Got2, Gp150, Gp210, Gp93, Gpat4, Gpdh1, Gpdh3, GPHR, gpp, Gprk1, Gprk2, Gr63a, Gr97a, Graf, GramD1B, Grasp65, grau, grh,
grim, Grip128, Grip71, Grip75, Grip84, Grip91, grn, grnd, gro, grp, Grp170, grsm, Grx5, GstD11, GstD3, GstE1, GstE10, GstE12, GstE13, GstE14, GstO1, GstO2, GstT1, GstT2, GstT3,
GstZ1, Gtpx, gudu, Gug, gukh, gus, gw, gwl, GXIVsPLA2, Gyc76C, Gycalpha99B, Gyf, gzl, H, Hacd2, Hacl, Hakai, hang, Hap40, Hasp, Haspin, Hat1, hay, HBS1, Hcf,
Hcs, hd, HDAC1, HDAC3, HDAC4, HDAC6, hdm, HEATR2, hebe, heca, Hecw, Hel25E, Hel89B, Helz, Hem, HemK1, HemK2, Hen1, hep, heph, her, HERC2, Herc4, Herp, Hers,
Hexim, hfp, hfw, Hgsnat, Hibch, hid, Hil, Hinfp, HINT1, HIP, HIP-R, Hip1, Hip14, HipHop, Hipk, HIPP1, Hira, His2Av, His3.3A, His3.3B, His4r, HisCl1, HisRS, HisT, hiw,
HLH4C, Hmbs, Hmgcl, Hmgcr, HmgD, Hmgs, HmgZ, Hml, Hmr, Hmt4-20, Hmu, Hnf4, hng1, hng2, hng3, HnRNP-K, Ho, hob, homer, hook, hop, Hou, how, HP1b, HP1c,
HP4, HP5, Hpf1, Hph, hpo, hppy, Hpr1, hpRNA:CR18854, HPS1, HPS4, Hr3, Hr39, Hr78, Hr96, Hrb27C, Hrb87F, Hrb98DE, hrg, hrm, Hrs, hry, Hs2st, Hs6st, Hsc70-3, Hsc70-4,
Hsc70-5, Hsdl2, Hsepi, Hsf, Hsp110, Hsp23, Hsp27, Hsp60A, Hsp68, Hsp83, HSPC300, hth, htk, HtrA2, hts, htt, Hus1-like, HUWE1, hyd, Hydr1, Hyls1, hyx, hzg, I-2, Ibf1,
Ibf2, IBIN, Ice1, Ice2, icln, Icmt, ics, ida, idc, Idh, Idh3a, Idh3b, Idh3g, Idi, if, ifc, Ifrd1, IFT43, IFT52, IFT57, Ih, ihog, IKKbeta, IKKepsilon, IleRS,
IleRS-m, Ilk, IM18, imd, Imp, ImpL2, inaE, inc, Incenp, indra, Indy, Ing3, Ing5, Ino80, INPP5E, InR, IntS1, IntS10, IntS11, IntS12, IntS14, IntS2, IntS3, IntS4, IntS6,
IntS8, inv, Invadolysin, Inx5, Ip259, IP3K1, IP3K2, IPIP, Ipk1, Ipk2, iPLA2-VIA, Ipo9, Ir31a, Ir60b, Ir60e, Ir76a, Irbp, Irbp18, Irc, Ire1, Irk1, Irk3, Irp-1A, Irp-1B, IRSp53,
IscU, Isha, Iswi, ItgaPS5, ITP, Itpr, ix, jagn, janA, janB, jar, Jarid2, Jasper, jb, jdp, jet, Jheh1, JhI-21, jigr1, JIL-1, jim, jing, JMJD4, JMJD6, JMJD7,
Jon25Bi, Jon65Ai, Jon74E, Josd, jp, Jra, jtb, jub, jumu, Jupiter, jvl, Jwa, Kank, Kap-alpha1, Kap-alpha3, Kap3, Karybeta3, Kat60, kat80, kay, kcc, KCNQ, KdelR, Kdm3, Kdm4B,
Kdm5, kdn, Kdsr, Keap1, kek1, kek4, kel, ken, kermit, key, Khc, Khc-73, kibra, Kif3C, kin17, kipf, kis, klar, Klc, KLHL18, Klp10A, Klp31E, Klp3A, Klp64D, Klp67A,
Klp68D, Klp98A, klu, Kmn1, Kmn2, kmr, kn, koi, Kots, KP78a, KP78b, Kpc1, Kpc2, Kr-h1, Kr-h2, kra, kraken, kri, krimp, Krn, KrT95D, krz, ksh, ksr, kst,
kto, Ku80, Kua, kud, kug, kuk, Kul, kune, kuz, Kyat, kz, l(1)10Bb, l(1)G0004, l(1)G0020, l(1)G0196, l(1)G0289, l(1)G0320, l(2)05714, l(2)10685, l(2)34Fd, l(2)37Bb, l(2)37Cb, l(2)37Cd, l(2)dtl, l(2)gd1,
l(2)gl, l(2)k01209, l(2)k05819, l(2)k09022, l(2)k09848, l(2)k09913, l(2)k10201, l(2)k14505, l(2)SH0834, l(3)04053, l(3)05822, l(3)07882, l(3)72Dn, l(3)72Dp, l(3)73Ah, l(3)76BDm, l(3)87Df, l(3)L1231, l(3)mbn, l(3)mbt, l(3)psg2, L2HGDH, La, Lac, lace,
Lam, lama, Lamp1, Lamtor1, Lamtor2, Lamtor3, Lamtor4, Lamtor5, LanB1, LanB2, lap, Lap1, Lar, lark, larp, Larp4B, Larp7, Las, Lasp, lawc, lbe, lbk, LBR, Lcp2, Lcp3,
Lcp9, Ldaf1, ldbr, ldd, lds, Leash, lectin-22C, lectin-24Db, lectin-28C, Lectin-galC1, Lerp, Letm1, LeuRS, LeuRS-m, levy, Lhr, lic, lig, lili, lilli, Lim1, lin, lin-52, Lint-1, Lint-O,
Liprin-alpha, Liprin-beta, Lipt1, Lipt2, Lis-1, Lk6, Lkb1, lmgA, lmgB, Lmpt, lncRNA:CR30055, lncRNA:CR31044, lncRNA:CR32027, lncRNA:CR32218, lncRNA:CR32368, lncRNA:CR32582, lncRNA:CR32660, lncRNA:CR33942, lncRNA:CR33963, lncRNA:CR33987, lncRNA:CR34044, lncRNA:CR41257, lncRNA:CR42549, lncRNA:CR42646, lncRNA:CR42657,
lncRNA:CR42719, lncRNA:CR42861, lncRNA:CR42862, lncRNA:CR43126, lncRNA:CR43130, lncRNA:CR43144, lncRNA:CR43148, lncRNA:CR43242, lncRNA:CR43280, lncRNA:CR43314, lncRNA:CR43423, lncRNA:CR43431, lncRNA:CR43493, lncRNA:CR43496, lncRNA:CR43604, lncRNA:CR43626, lncRNA:CR43650, lncRNA:CR43651, lncRNA:CR43654, lncRNA:CR43685, lncRNA:CR43686, lncRNA:CR43718, lncRNA:CR43753, lncRNA:CR43765, lncRNA:CR43808,
lncRNA:CR43830, lncRNA:CR43892, lncRNA:CR43900, lncRNA:CR43907, lncRNA:CR43911, lncRNA:CR43918, lncRNA:CR43958, lncRNA:CR43995, lncRNA:CR44032, lncRNA:CR44034, lncRNA:CR44068, lncRNA:CR44078, lncRNA:CR44097, lncRNA:CR44103, lncRNA:CR44127, lncRNA:CR44146, lncRNA:CR44209, lncRNA:CR44284, lncRNA:CR44285, lncRNA:CR44294, lncRNA:CR44299, lncRNA:CR44302, lncRNA:CR44312, lncRNA:CR44315, lncRNA:CR44316,
lncRNA:CR44318, lncRNA:CR44339, lncRNA:CR44392, lncRNA:CR44415, lncRNA:CR44417, lncRNA:CR44440, lncRNA:CR44441, lncRNA:CR44458, lncRNA:CR44463, lncRNA:CR44471, lncRNA:CR44499, lncRNA:CR44503, lncRNA:CR44517, lncRNA:CR44528, lncRNA:CR44536, lncRNA:CR44539, lncRNA:CR44556, lncRNA:CR44589, lncRNA:CR44652, lncRNA:CR44655, lncRNA:CR44662, lncRNA:CR44679, lncRNA:CR44713, lncRNA:CR44714, lncRNA:CR44717,
lncRNA:CR44726, lncRNA:CR44733, lncRNA:CR44749, lncRNA:CR44758, lncRNA:CR44759, lncRNA:CR44762, lncRNA:CR44763, lncRNA:CR44773, lncRNA:CR44782, lncRNA:CR44784, lncRNA:CR44805, lncRNA:CR44809, lncRNA:CR44814, lncRNA:CR44831, lncRNA:CR44865, lncRNA:CR44895, lncRNA:CR44933, lncRNA:CR44966, lncRNA:CR44985, lncRNA:CR44986, lncRNA:CR44991, lncRNA:CR44994, lncRNA:CR44999, lncRNA:CR45018, lncRNA:CR45054,
lncRNA:CR45102, lncRNA:CR45169, lncRNA:CR45181, lncRNA:CR45183, lncRNA:CR45187, lncRNA:CR45201, lncRNA:CR45212, lncRNA:CR45215, lncRNA:CR45217, lncRNA:CR45221, lncRNA:CR45245, lncRNA:CR45265, lncRNA:CR45267, lncRNA:CR45269, lncRNA:CR45277, lncRNA:CR45297, lncRNA:CR45311, lncRNA:CR45321, lncRNA:CR45339, lncRNA:CR45340, lncRNA:CR45363, lncRNA:CR45421, lncRNA:CR45433, lncRNA:CR45444, lncRNA:CR45463,
lncRNA:CR45472, lncRNA:CR45473, lncRNA:CR45474, lncRNA:CR45475, lncRNA:CR45478, lncRNA:CR45530, lncRNA:CR45583, lncRNA:CR45595, lncRNA:CR45609, lncRNA:CR45618, lncRNA:CR45627, lncRNA:CR45632, lncRNA:CR45660, lncRNA:CR45670, lncRNA:CR45678, lncRNA:CR45717, lncRNA:CR45808, lncRNA:CR45937, lncRNA:CR45939, lncRNA:CR45949, lncRNA:CR45962, lncRNA:CR46006, lncRNA:CR46009, lncRNA:CR46036, lncRNA:CR46075,
lncRNA:CR46085, lncRNA:CR46119, lncRNA:CR46257, lncRNA:CR46258, lncRNA:CR46265, lncRNA:CR46322, lncRNA:Hsromega, lncRNA:iab8, lncRNA:let7C, lncRNA:roX1, lncRNA:roX2, lncRNA:yar, Lnk, Lnpk, lobo, loco, loj, lola, lolal, Lon, loqs, lost, LPCAT, Lpin, LpR2,
Lpt, lqf, lqfR, Lrch, LRP1, Lrpprc2, LRR, Lrr47, Lrrk, Lsd-1, LSm-4, LSm1, Lsm10, Lsm11, Lsm12a, LSm3, LSm7, lsn, Lst8, Ltn1, LTV1, luna, lute, lva, lwr,
LysB, LysRS, LysS, Lztr1, m-cup, M1BP, M6, mab-21, Mad1, mad2, Madm, maf-S, Maf1, Magi, mago, MagR, magu, mahe, mahj, mal, mam, mamo, MAN1, Manf, Map205,
Map60, MAPk-Ak2, Mapmodulin, Marc, Marcal1, Marf, Marf1, mars, mask, Mat1, Mat89Ba, mats, Mau2, Max, mbc, MBD-like, MBD-R2, mbf1, mbl, mbm, Mbs, mbt, Mcad, Mccc1, Mccc2,
Mcm10, Mcm2, Mcm5, Mcm6, Mcm7, Mco1, Mco4, MCPH1, Mcr, Mctp, MCTS1, MCU, Mdh1, Mdh2, mdlc, mdu, mdy, Med, MED1, MED10, MED14, MED15, MED16, MED17, MED18,
MED19, MED20, MED21, MED22, MED23, MED25, MED26, MED27, MED28, MED30, MED31, MED4, MED6, MED7, MED8, MED9, Mef2, mEFG1, mEFTs, mEFTu1, Megf8, mei-38, mei-41, mei-9, mei-P22,
mei-P26, mei-S332, mei-W68, Meics, meigo, Mekk1, melt, Meltrin, Membrin, Men-b, MEP-1, Mer, Mesh1, MESK2, MESR4, MESR6, Met, MetRS, MetRS-m, Mettl14, Mettl3, Mettl4, Mettl5, mew, Mfap1,
Mfe2, mfr, mfrn, MFS10, MFS14, MFS15, MFS16, MFS18, MFS3, Mgat1, Mgat2, Mgat3, Mgat4a, mge, mgr, Mgstl, Mgtor, mh, Mhcl, mi, Mi-2, mia, mib1, mib2, Mic26-27,
Mical, MICAL-like, MICU1, MICU3, mIF2, mIF3, Miga, milt, mim, Mink, mino, mio, mip120, mip130, mip40, Mipp2, mir-1008, mir-11182, mir-2496, mir-2501, mir-275, mir-279, mir-303, mir-305, mir-308,
mir-318, mir-34, mir-3641, mir-3643, mir-3645, mir-4910, mir-4911, mir-4912, mir-4918, mir-4942, mir-4949, mir-4955, mir-4957, mir-4958, mir-4962, mir-4968, mir-4974, mir-4978, mir-4980, mir-4981, mir-4985, mir-9370, mir-9380, mir-9384, mir-966,
mir-982, mir-986, mir-994, mir-995, Miro, mirr, Mitofilin, mkg-p, Mkk4, Mkp, MKP-4, Mkp3, Mkrn1, Mks1, Mlc-c, mld, mldr, Mlh1, mlt, MME1, Mmp2, Mms19, mms4, mmy, mnb,
MnM, Mnn1, Mnr, Mnt, Mo25, Mob2, Mob3, Mob4, Moca-cyp, Mocs1, Mocs2A, Mocs2B, mod, mod(mdg4), modSP, Moe, mof, moi, Mon1, mon2, Mondo, mor, mora, morgue, Mov10
